Organism: Homo sapiens
Source: Harmonizome dataset GO Molecular Function Annotations 2015
Set type: molecular function

Genes (3):
RPTOR, MAF1, MTOR

Gene set: rna polymerase iii type 2 promoter dna binding
Interacting selectively and non-covalently with a region of DNA that is a part of a type 2 promoter that controls transcription by RNA polymerase III. Type 2 promoters consist of an A box and a B box downstream of the transcription start site within the sequence within the sequence of the mature RNA. Type 2 promoters are found in many tRNA genes as well as in other small RNAs. (Gene Ontology, GO_0001031)
Link: http://amigo.geneontology.org/amigo/term/GO:0001031
